Organism: Rattus norvegicus
Source: Rat Genome Database disease ontology annotations
Evidence codes: ISO sequence orthology

Genes annotated directly (1):
- Prdm13 (PR/SET domain 13): ISO from OMIM; ISO from ClinVar PMID:25741868

Disease: CEREBELLAR DYSFUNCTION, IMPAIRED INTELLECTUAL DEVELOPMENT, AND HYPOGONADOTROPIC HYPOGONADISM
This disease is characterized by delayed motor development, ataxia, severe progressive scoliosis, moderate to severe intellectual disability, and delayed sexual development.
Identifier: DOID:9003751
Synonyms: CDIDHH
Parent terms: is a scoliosis; is a intellectual disability; is a Developmental Disabilities
